# SUPT6H (SPT6 homolog, histone chaperone and transcription elongation factor) (part 3 of 3)

Organism: Homo sapiens
Source: GTRD 20.06
Method: at least one ChIP-seq meta-cluster of the factor in the promoter, -1000 to +100 bp from the transcription start site

Bound genes, continued:
PANK1, PANK1-AS1, PANK2, PANK3, PANK4, PANO1, PAQR3, PAQR4, PAQR8, PARAIL, PARK7, PARL, PARP10, PARP12, PARP16, PARP2, PARP3, PARVA, PATL1, PATL1-DT, PATL2, PATZ1, PAX5, PAX8, PAX8-AS1,
PAXBP1-AS1, PBDC1, PBK, PBLD, PBX1, PBXIP1, PC, PCBD1, PCBD2, PCBP1, PCBP1-AS1, PCBP2, PCBP2-OT1, PCBP3, PCBP4, PCCA, PCCB, PCGF1, PCGF2, PCID2, PCIF1, PCK2, PCLAF, PCM1, PCNA,
PCNT, PCNX3, PCOTH, PCSK6, PCSK6-AS1, PCSK7, PCYOX1, PCYT2, PDCD10, PDCD2, PDCD5, PDCD6, PDCD6IP, PDCD7, PDCL3, PDE2A, PDE2A-AS1, PDE4A, PDE5A, PDE6D, PDE6G, PDE7A, PDE8A, PDF, PDGFB,
PDIA5, PDIK1L, PDK1, PDK2, PDLIM5, PDLIM7, PDP1, PDP2, PDS5B, PDSS1, PDSS2, PDXDC1, PDXDC2P, PDXDC2P-NPIPB14P, PDXK, PDZD7, PDZD8, PELO-AS1, PELP1, PER1, PER2, PES1, PET117, PEX1, PEX10,
PEX11A, PEX11B, PEX14, PEX16, PEX2, PEX26, PEX6, PFDN2, PFDN6, PFKM, PFKP, PFN1, PFN2, PFN4, PGAM1, PGAM2, PGAM5, PGAP3, PGBD4, PGD, PGGT1B, PGLS, PGLS-DT, PGM1, PGP,
PHAF1, PHAX, PHB1, PHB2, PHC2, PHF1, PHF12, PHF19, PHF20L1, PHF23, PHF3, PHF5A, PHKB, PHKG1, PHLDA3, PHLDB1, PHLDB2, PHOSPHO1, PHOSPHO2, PHPT1, PHTF1, PHTF2, PHYKPL, PIAS1, PIAS4,
PICART1, PICK1, PIDD1, PIERCE1, PIEZO1, PIF1, PIGB, PIGBOS1, PIGC, PIGN, PIGO, PIGO-AS1, PIGP, PIGQ, PIGT, PIGU, PIGV, PIGW, PIGZ, PIH1D1, PIH1D2, PIK3C3, PIK3CB, PIK3IP1, PIK3R1,
PIK3R2, PIK3R3, PIKFYVE, PIM3, PIMREG, PIN1, PIN1-DT, PIN4, PIP4K2B, PIP4K2C, PIP5KL1, PIPOX, PIR, PISD, PITHD1, PITPNA-AS1, PITPNC1, PITPNM1, PIWIL4, PJVK, PKD1, PKD1P3, PKD1P4, PKM, PKMYT1,
PKN1, PKP4, PLA2G4C, PLAUR, PLBD2, PLCB3, PLCD1, PLD2, PLD3, PLEC, PLEKHA1, PLEKHA8, PLEKHB1, PLEKHB2, PLEKHF2, PLEKHG2, PLEKHG4, PLEKHG5, PLEKHH1, PLEKHJ1, PLEKHM1, PLEKHM1P1, PLEKHM3, PLEKHN1, PLK2,
PLK3, PLK4, PLOD1, PLOD3, PLPP2, PLPP3, PLRG1, PLXNB1, PLXNB2, PLXNB3, PMEL, PMF1, PMF1-BGLAP, PMPCA, PMPCB, PMS1, PMS2, PMS2CL, PMS2P3, PNISR, PNKP, PNMA1, PNN, PNPLA6, PNPT1,
PNRC1, PNRC2, POC1A, POC5, POFUT2, POFUT3, POFUT4, POGK, POGLUT1, POGLUT2, POGZ, POLA2, POLB, POLD1, POLD2, POLD3, POLDIP3, POLE3, POLG, POLG-DT, POLG2, POLH, POLI, POLR1B, POLR1F,
POLR1H, POLR1HASP, POLR2B, POLR2C, POLR2F-AS1, POLR2H, POLR2I, POLR2L, POLR2M, POLR3E, POLR3G, POLRMT, POM121, POM121C, POMGNT1, POMZP3, PON3, POP5, POP7, POR, POT1, POU2F1, PPA2, PPAN, PPAN-P2RY11,
PPARD, PPAT, PPCDC, PPFIA3, PPFIA4, PPFIBP1, PPIA, PPIEL, PPIL1, PPIL2, PPIL3, PPIP5K2, PPM1A, PPM1B, PPM1D, PPM1F, PPM1G, PPM1H, PPOX, PPP1CB, PPP1R10, PPP1R11, PPP1R12A, PPP1R12B, PPP1R12C,
PPP1R13B, PPP1R13B-DT, PPP1R13L, PPP1R16A, PPP1R21, PPP1R26, PPP1R27, PPP1R35, PPP1R35-AS1, PPP1R37, PPP1R8, PPP1R9A, PPP2CA, PPP2CB, PPP2R2A, PPP2R2D, PPP2R3B, PPP2R3C, PPP2R5A, PPP2R5E, PPP3CA, PPP3CA-DT, PPP3CC, PPP3R1, PPP4C,
PPP4R3A, PPP6R2, PPP6R3, PRAF2, PRC1-AS1, PRCC, PRDM10-DT, PRDM11, PRDM15, PRDM5, PRDX4, PRDX5, PRECSIT, PRELID1, PRELID2, PRELID3A, PREP, PREPL, PRICKLE1, PRIM1, PRIMA1, PRKAB1, PRKAB1-AS1, PRKAB2, PRKACA,
PRKACB, PRKAG1, PRKAG2, PRKAR1A, PRKAR1B, PRKCH, PRKCH-AS1, PRKCI, PRKCSH, PRKD2, PRKDC, PRKG1-AS1, PRKRA, PRKRIP1, PRMT1, PRMT2, PRMT2IP, PRMT5, PRMT5-DT, PRMT9, PRODHLP, PRORP, PROSER1, PROSER2-AS1, PROSER3,
PRPF18, PRPF19, PRPF4, PRPF40A, PRPF40B, PRPF6, PRPS2, PRPSAP1, PRPSAP2, PRR13, PRR14, PRR14L, PRR3, PRR4, PRR7, PRRC1, PRRG4, PRRT2, PRRT3-AS1, PRSS16, PRSS27, PRSS35, PSD, PSD3, PSEN1,
PSENEN, PSKH1, PSMA1, PSMA3, PSMA4, PSMA5, PSMA6, PSMA7, PSMB10, PSMB3, PSMB5, PSMB8, PSMB9, PSMC3IP, PSMC4, PSMC5, PSMC6, PSMD12, PSMD13, PSME1, PSME2P3, PSME3, PSMG3, PSMG4, PSPH,
PSTK, PTAR1, PTBP1, PTDSS1, PTDSS2, PTGER1, PTGER4, PTGES2, PTGES2-DT, PTGES3, PTGES3L, PTGES3L-AARSD1, PTGR2, PTGR3, PTK2, PTK6, PTMA, PTOV1, PTOV1-AS1, PTP4A1, PTP4A2, PTPA, PTPDC1, PTPMT1, PTPN11,
PTPN2, PTPN21, PTPN23, PTPN9, PTPRA, PTPRE, PTPRF, PTPRG, PTPRU, PTS, PUDP, PUF60, PUM1, PUM2, PURA, PURB, PURG, PUS7, PUS7L, PUSL1, PVR, PVT1, PWP1, PWWP2B, PWWP3A,
PXMP4, PXN-AS1, PXT1, PYCR1, PYCR2, PYCR3, PYGO2, QRSL1, QSER1, QSOX1, QTGAL, QTRT2, R3HCC1, R3HDM2, RAB11A, RAB11B, RAB11B-AS1, RAB11FIP1, RAB11FIP5, RAB17, RAB18, RAB1B, RAB23, RAB24, RAB26,
RAB27A, RAB2A, RAB2B, RAB33B, RAB33B-AS1, RAB35, RAB37, RAB39A, RAB3D, RAB3GAP1, RAB3GAP2, RAB3IL1, RAB3IP, RAB3IP-DT, RAB40B, RAB5B, RABAC1, RABEP1, RABEP2, RABGAP1, RABGEF1, RABGGTA, RABGGTB, RABL2B, RABL3,
RAC3, RACGAP1, RACK1, RAD1, RAD21, RAD21-AS1, RAD23A, RAD23B, RAD51, RAD51C, RAD52, RAD54L, RAD9A, RAD9B, RADIL, RAET1K, RAF1, RAI1, RALA, RALGDS, RALY, RAN, RANBP17, RANBP2, RANBP9,
RANGAP1, RAP2A, RAP2B, RAPGEF3, RAPGEF6, RARA, RARS1, RASAL1, RASGRP2, RASGRP4, RASSF1-AS1, RASSF4, RASSF7, RAVER1, RB1, RBAK, RBAK-RBAKDN, RBAKDN, RBBP4, RBBP5, RBBP6, RBBP8, RBCK1, RBFA, RBFOX2,
RBIS, RBL1, RBM10, RBM12, RBM12B, RBM12B-DT, RBM15, RBM15B, RBM17, RBM18, RBM22, RBM23, RBM25, RBM26-AS1, RBM27, RBM27-POU4F3, RBM28, RBM3, RBM33, RBM33-DT, RBM34, RBM39, RBM4, RBM45, RBM47,
RBM48, RBM4B, RBM5, RBM7, RBM8A, RBMX, RBMX2, RBPJ, RC3H2, RCAN1, RCC1, RCC2, RCC2-AS1, RCCD1, RCHY1, RCL1, RCN1, RCOR3, RDH10-AS1, RDH13, RDH5, RDX, REC8, REEP4, RELCH,
RELT, REPIN1, REPS1, RERE, RERG, RETREG2, RETREG3, RETSAT, REV1, REV3L, REX1BD, REXO1, REXO5, RFC1, RFC2, RFC3, RFC4, RFESD, RFFL, RFNG, RFTN1, RFTN2, RFWD3, RFX1, RFX3,
RFXANK, RGL2, RGS10, RGS2, RGS5, RGS9, RHBDD1, RHOA, RHOBTB2, RHOBTB2-AS1, RHOBTB3, RHOC, RHOD, RHOF, RHOT2, RIBC1, RIC8A, RICTOR, RIGI, RILP, RIMOC1, RIN1, RING1, RIOK1, RIOK2,
RIOX2, RMDN1, RMND1, RMND5B, RMP24, RMRP, RN7SKP175, RN7SKP239, RN7SKP64, RN7SL1, RN7SL30P, RN7SL329P, RN7SL333P, RN7SL346P, RN7SL353P, RN7SL368P, RN7SL382P, RN7SL502P, RN7SL521P, RN7SL525P, RN7SL605P, RN7SL688P, RN7SL732P, RN7SL736P, RN7SL738P,
RN7SL756P, RN7SL784P, RNA5SP112, RNA5SP155, RNA5SP194, RNA5SP283, RNA5SP364, RNASE4, RNASEH2C, RNF10, RNF123, RNF13, RNF130, RNF135, RNF14, RNF145, RNF149, RNF166, RNF167, RNF168, RNF169, RNF170, RNF185, RNF187, RNF19B,
RNF207, RNF213-AS1, RNF214, RNF217, RNF217-AS1, RNF220, RNF225, RNF32, RNF32-DT, RNF34, RNF44, RNF7, RNH1, RNPC3, RNPC3-DT, RNPEP, RNPEPL1, RNPS1, RNU1-5P, RNU1-6P, RNU1-8P, RNU12, RNU2-17P, RNU2-37P, RNU2-63P,
RNU4-2, RNU5A-1, RNU5D-1, RNU6-1062P, RNU6-1236P, RNU6-1238P, RNU6-1330P, RNU6-2, RNU6-240P, RNU6-395P, RNU6-513P, RNU6-519P, RNU6-588P, RNU6-731P, RNU6-821P, RNU6-92P, RNU6ATAC, RNU7-1, RNU7-140P, RNU7-27P, RNVU1-14, RNVU1-31, RNY4P18, RNY4P37, ROCK1,
ROCK2, ROM1, ROR1, RORA-AS1, RPA1, RPA2, RPA3, RPAP2, RPAP3, RPF1, RPF2, RPGR, RPH3AL, RPIA, RPL11, RPL13, RPL13P5, RPL14, RPL15, RPL17, RPL17-C18orf32, RPL17P18, RPL18A, RPL19, RPL22,
RPL22L1, RPL23, RPL23A, RPL23AP79, RPL23AP82, RPL23AP89, RPL24, RPL26, RPL26L1, RPL26L1-AS1, RPL27, RPL27A, RPL3, RPL30, RPL31, RPL32, RPL32P3, RPL34, RPL34-DT, RPL35A, RPL36A, RPL36P12, RPL37, RPL37A, RPL37A-DT,
RPL37P19, RPL5, RPL6, RPL7, RPL7A, RPL7L1, RPL9, RPLP1, RPLP2, RPN1, RPP14, RPP21, RPP25L, RPP30, RPP38, RPP38-DT, RPP40, RPPH1, RPRD2, RPS10, RPS10-NUDT3, RPS11, RPS12P31, RPS13, RPS14,
RPS15A, RPS15AP11, RPS16, RPS17, RPS18, RPS19BP1, RPS2, RPS20, RPS23, RPS24, RPS25, RPS27, RPS29, RPS3, RPS3A, RPS4X, RPS4XP16, RPS5, RPS6, RPS6KB1, RPS6KB2, RPS6P17, RPS7, RPS8, RPS9,
RPSA, RPSAP31, RPSAP46, RPTOR, RPUSD2, RPUSD3, RRAGC-DT, RRM1, RRM2, RRM2B, RRN3P1, RRP1, RRP12, RRP36, RRP7A, RRP9, RRS1, RRS1-DT, RSAD1, RSBN1L, RSKR, RSL1D1, RSPH3, RSRC1, RSRP1,
RTCA, RTEL1, RTEL1-TNFRSF6B, RTKN, RTL10, RTN4, RTN4IP1, RTTN, RUBCN, RUFY1, RUFY2, RUSC1, RUSF1, RUSF1-DT, RUVBL1-AS1, RUVBL2, RXYLT1, RYK, S100A10, S100A14, S100A16, S100A2, S100A5, SAC3D1, SACK1E,
SACK1G, SACK1H, SACM1L, SAE1, SAMD10, SAMD12, SAMD13, SAMD14, SAMD4A, SAMM50, SAP130, SAP18, SAP30BP, SAR1B, SARAF, SARNP, SARS2, SART1, SAT1, SATB2, SBF2, SBNO1, SBNO1-AS1, SBNO2, SC5D,
SCAANT1, SCAF1, SCAF11, SCAF8, SCAMP2, SCAMP3, SCAP, SCARB1, SCARB2, SCARNA16, SCARNA9, SCFD1, SCG5, SCGB2A2, SCLY, SCN2A, SCN8A, SCNN1G, SCO2, SCRIB, SCUBE2, SCX, SCYL1, SCYL3, SDAD1P1,
SDF2L1, SDHAF2, SDHAP1, SDHAP2, SDHAP3, SDHAP4, SDHB, SDK2, SDR39U1, SDR42E1, SEC14L1, SEC14L4, SEC1P, SEC22B, SEC22C, SEC24A, SEC24B, SEC31A, SEC31B, SEC61A1, SEC61G, SEC61G-DT, SEC62, SEC63, SECISBP2,
SEH1L, SELENOH, SELENOI, SELENOK, SELENOO, SELENOOLP, SELENOT, SELENOW, SEM1, SEMA4B, SEMA4C, SEMA4G, SEMA6A, SEMA7A, SENP1, SEPTIN11, SEPTIN2, SEPTIN7, SEPTIN7-DT, SEPTIN7P13, SEPTIN7P2, SEPTIN7P9, SEPTIN9, SEPTIN9-DT, SERAC1,
SERBP1, SERF2, SERINC1, SERINC4, SERINC5, SERP1, SERPINB1, SERPINB6, SERPINB8, SERPINE1, SERPINH1, SERPINI1, SERTAD2, SESN1, SET, SETD1A, SETD2, SETD4, SETD6, SETD9, SETDB1, SETDB2, SETMAR, SF1, SF3A2,
SF3A3, SF3B1, SF3B3, SF3B4, SF3B6, SFN, SFPQ, SFR1, SFT2D1, SFXN5, SGF29, SGK3, SGMS1, SGPL1, SGSH, SGSM2, SGSM3, SH2B1, SH2B3, SH2D3A, SH2D4A, SH3BGRL3, SH3BP1, SH3GLB1, SH3PXD2A-AS1,
SH3PXD2B, SH3RF1, SH3TC2, SH3TC2-DT, SH3YL1, SHC1, SHC4, SHKBP1, SHMT1, SHROOM3, SIAH2, SIDT2, SIGIRR, SIK2, SIKE1, SIL1, SIN3A, SIN3B, SINHCAF, SIPA1, SIPA1L1, SIPA1L3, SIRT1, SIRT3, SIRT4,
SIRT5, SIRT7, SIX5, SKIC8, SLAIN2, SLBP, SLC12A2, SLC12A2-DT, SLC12A4, SLC12A6, SLC12A8, SLC12A9, SLC12A9-AS1, SLC15A3, SLC15A4, SLC16A3, SLC16A5, SLC16A6, SLC16A7, SLC16A9, SLC17A5, SLC19A1, SLC20A2, SLC22A4, SLC25A10,
SLC25A11, SLC25A15, SLC25A19, SLC25A20, SLC25A21, SLC25A22, SLC25A25, SLC25A26, SLC25A28, SLC25A3, SLC25A30, SLC25A32, SLC25A37, SLC25A39, SLC25A42, SLC25A51, SLC25A6, SLC26A11, SLC27A3, SLC27A4, SLC27A5, SLC2A1-DT, SLC2A4RG, SLC2A6, SLC30A1,
SLC30A5, SLC30A6, SLC30A9, SLC31A2, SLC33A2, SLC35A2, SLC35A5, SLC35B1, SLC35B2, SLC35B3, SLC35B4, SLC35D1, SLC35D4, SLC35E2B, SLC35E4, SLC35F2, SLC35G1, SLC35H1, SLC36A4, SLC37A4, SLC38A1, SLC38A4-AS1, SLC38A7, SLC39A1, SLC39A11,
SLC39A14, SLC39A4, SLC3A2, SLC43A2, SLC44A3-AS1, SLC46A1, SLC49A3, SLC49A4, SLC4A2, SLC4A3, SLC4A8, SLC4A8-AS1, SLC50A1, SLC52A2, SLC52A3, SLC5A2, SLC5A6, SLC6A8, SLC71A1, SLC7A5P1, SLC7A6, SLC7A7, SLC9A8, SLC9B2, SLCO3A1,
SLCO4A1, SLCO4A1-AS1, SLF2, SLIRP-OT1, SLX4IP, SLX9, SMAD1, SMAD2, SMAGP, SMAP2, SMARCA2, SMARCA4, SMARCAL1, SMARCD2, SMARCD3, SMARCE1, SMC1A, SMCHD1, SMCO4, SMG1P1, SMG1P3, SMG1P5, SMG6, SMG9, SMIM12,
SMIM13, SMIM15, SMIM19, SMIM26, SMIM5, SMIM7, SMN2, SMNDC1, SMPD4, SMPD4BP, SMTN, SMUG1, SNAI3-AS1, SNAP23, SNAP47, SNAPC2, SNAPC3, SNAPC4, SNAPC5, SNCAIP-AS3, SND1, SNF8, SNHG1, SNHG11, SNHG12,
SNHG16, SNHG17, SNHG20, SNHG21, SNHG26, SNHG29, SNHG3, SNHG31, SNHG32, SNIP1, SNORA13, SNORA16A, SNORA18, SNORA24B, SNORA26, SNORA44, SNORA6, SNORA64, SNORA66, SNORA71C, SNORA71E, SNORA73B, SNORA74A, SNORA7A, SNORA80B,
SNORA80C, SNORA9, SNORC, SNORD101, SNORD118, SNORD12, SNORD12B, SNORD14A, SNORD14B, SNORD15A, SNORD1B, SNORD1C, SNORD21, SNORD22, SNORD30, SNORD35A, SNORD41, SNORD42A, SNORD42B, SNORD43, SNORD45C, SNORD46, SNORD48, SNORD49A, SNORD4B,
SNORD5, SNORD52, SNORD53B, SNORD54, SNORD55, SNORD58A, SNORD58B, SNORD59A, SNORD60, SNORD66, SNORD69, SNORD73B, SNORD82, SNORD84, SNORD88A, SNORD88B, SNORD92, SNORD93, SNORD95, SNORD96A, SNORD97, SNRNP200, SNRNP25, SNRNP27, SNRNP35,
SNRNP70, SNRPA, SNRPA1, SNRPB2, SNRPD3, SNRPE, SNRPG, SNUPN, SNW1, SNX10, SNX12, SNX13, SNX14, SNX16, SNX17, SNX19, SNX2, SNX25, SNX29, SNX3, SNX5, SNX8, SOCS3, SOCS4, SOCS5,
SOCS7, SOD1, SOD2, SON, SOX15, SP2, SP3, SP4, SPACA6, SPACA9, SPAG4, SPATA1, SPATA20, SPATA4, SPATA7, SPATS2, SPATS2L, SPCS1, SPDL1, SPEF1, SPEG, SPICE1, SPIDR, SPIN1, SPIN3,
SPINK2, SPINT2, SPIRE2, SPNS2, SPOCD1, SPOCK1, SPOP, SPOPL, SPOUT1, SPPL2A, SPRED3, SPRTN, SPRY4, SPRYD3, SPRYD4, SPTAN1, SPTBN1, SPTBN5, SPTY2D1, SQOR, SQSTM1, SRA1, SRCAP, SRCIN1, SRD5A3,
SRD5A3-AS1, SREBF1, SREBF2, SREK1IP1, SRFBP1, SRI, SRM, SRP19, SRP54, SRP68, SRP72, SRRM1, SRRM2, SRRM2-AS1, SRRT, SRSF1, SRSF11, SRSF2, SRSF3, SRSF5, SSB, SSBP1, SSBP2, SSBP4, SSC4D,
SSC5D, SSR1, SSR2, SSR3, SSR4P1, SSRP1, SSU72, ST13, ST20, ST20-MTHFS, ST3GAL1, ST3GAL3, ST3GAL4, ST3GAL6, ST6GALNAC2, ST6GALNAC6, ST7-OT4, ST7L, STAG1, STAG3, STAG3L3, STAG3L5P, STAM, STAM-DT, STAP2,
STARD13, STARD7, STAT1, STAT2, STAT3, STAT4-AS1, STAU2, STC2, STIM2, STIM2-AS1, STIP1, STK11, STK11IP, STK17A, STK25, STK3, STK33, STK35, STK38L, STK40, STMN1, STMP1, STOML2, STPG1, STPG2,
STRADA, STRN4, STT3A, STT3B, STUB1, STUB1-DT, STX16, STX16-NPEPL1, STX4, STX6, STX8, STXBP1, STXBP4, STXBP5-AS1, STYX, STYXL1, SUB1, SUCLA2, SUCLA2-AS1, SUCLG1, SUCLG2-DT, SUFU, SUGT1, SUGT1-DT, SUGT1P3,
SUGT1P4-STRA6LP, SUGT1P4-STRA6LP-CCDC180, SULT6B1, SUMF2, SUN1, SUPT16H, SUPT20H, SUPT3H, SUPT4H1, SUPT5H, SUPV3L1, SURF6, SUSD1, SUV39H2, SVIL, SVIP, SWSAP1, SWT1, SYBU, SYCE2, SYDE2, SYK, SYMPK, SYNE2, SYNE4,
SYNGR2, SYNGR3, SYNJ1, SYNJ2, SYNRG, SYP, SYPL1P2, SYT12, SYT7, SYTL1, SZRD1, TACC1, TACC3, TACO1, TACR3-AS1, TADA1, TADA3, TAF1, TAF12, TAF13, TAF15, TAF1A, TAF1A-AS1, TAF1B, TAF1D,
TAF2, TAF3, TAF4B, TAF5, TAF5L, TAF6, TAF7, TAFAZZIN, TAGAP-AS1, TAGLN, TAGLN2, TALDO1, TANK, TAOK3, TAP1, TAP2, TAPT1, TARBP1, TARBP2, TARDBP, TARS1, TARS3, TAS1R1, TASOR2, TATDN2,
TAX1BP1, TAX1BP1-AS1, TAX1BP3, TBC1D14, TBC1D16, TBC1D17, TBC1D22A, TBC1D22B, TBC1D23, TBC1D24, TBC1D25, TBC1D2B, TBC1D30, TBC1D31, TBC1D32, TBC1D4, TBC1D5, TBC1D8, TBCA, TBCB, TBCD, TBCK, TBK1, TBL1XR1, TBL2,
TBL3, TBP, TBX3, TBX6, TBXAS1, TCAIM, TCAM1P, TCAP, TCERG1, TCF25, TCF3, TCF7L1, TCF7L2, TCIRG1, TCOF1, TCP1, TCP11L1, TCTA, TDG, TDP2, TDRD3, TDRD7, TEAD4, TECPR1, TECPR2,
TECR, TEDC1, TEDC2, TEF, TEKTIP1, TELO2, TEN1-CDK3, TENT4B, TEPSIN, TERF2, TESK2, TEX14, TEX2, TEX264, TEX38, TEX52, TEX9, TFAP2A, TFAP4, TFB2M, TFCP2, TFDP1, TFEB, TFR2, TFRC,
TGFB1I1, TGIF1, TGM1, THAP1, THAP11, THAP2, THAP3, THAP7, THAP8, THBD, THBS1, THBS3, THEM4, THEM6, THNSL1, THOC5, THOC6, THRA, THRB, THSD4, THTPA, THUMPD1, TIAL1, TICAM1, TIFA,
TIGAR, TIGD3, TIGD5, TIGIT, TIMCC, TIMM13, TIMM17A, TIMM21, TIMM22, TIMM29, TIMM44, TIMM50, TIMM9, TIMMDC1, TIMP1, TINF2, TIPARP, TIPE1, TIPIN, TJAP1, TJP1, TJP2, TJP3, TKFC, TKT,
TLCD1, TLCD2, TLCD3A, TLE5, TLN2, TM2D3, TM4SF19-AS1, TM7SF3, TM9SF1, TM9SF2, TM9SF3, TMA16, TMA7, TMBIM1, TMBIM4, TMC4, TMC5, TMC7, TMCC1, TMCC1-DT, TMCO1, TMCO4, TMCO6, TMED10, TMED3,
TMED5, TMEM101, TMEM105, TMEM106B, TMEM11, TMEM11-DT, TMEM116, TMEM117, TMEM120A, TMEM121, TMEM126A, TMEM127, TMEM128, TMEM132A, TMEM134, TMEM138, TMEM145, TMEM147, TMEM147-AS1, TMEM14A, TMEM14C, TMEM165, TMEM167A, TMEM168, TMEM177,
TMEM179B, TMEM182, TMEM185B, TMEM186, TMEM198, TMEM198B, TMEM201, TMEM205, TMEM208, TMEM209, TMEM216, TMEM217, TMEM222, TMEM223, TMEM230, TMEM231, TMEM232, TMEM248, TMEM25, TMEM253, TMEM254, TMEM259, TMEM260, TMEM265, TMEM267,
TMEM33, TMEM38A, TMEM39A, TMEM39B, TMEM43, TMEM60, TMEM69, TMEM79, TMEM82, TMEM87A, TMEM87B, TMEM89, TMEM9, TMEM91, TMEM9B, TMF1, TMLHE, TMOD1, TMOD4, TMPOP2, TMSB4X, TMT1B, TMTC3, TMX1, TNC,
TNFAIP1, TNFAIP3, TNFRSF10A, TNFRSF10A-DT, TNFRSF10D, TNFRSF11A, TNFRSF19, TNFRSF25, TNFSF4, TNIP2, TNK1, TNK2, TNPO1, TNPO2, TNPO3, TNRC18, TNRC6B, TNS2, TNS2-AS1, TOE1, TOLLIP, TOM1, TOM1L2, TOMM20, TOMM40,
TOMM5, TOMM6, TOMM7, TOMM70, TONSL, TOP1MT, TOP2B, TOP6BL, TOPBP1, TOPORS, TOR2A, TOX4, TP53BP1, TP53BP2, TP53I11, TP53I13, TP53INP1, TPD52, TPD52L2, TPGS1, TPGS2, TPI1, TPI1P2, TPK1, TPM4,
TPMT, TPP2, TPR, TPRA1, TPRN, TPT1, TRA2B, TRABD, TRAF1, TRAF2, TRAF3IP2-AS1, TRAF4, TRAF7, TRAK1, TRAM1, TRAM2-AS1, TRAP1, TRAPPC10, TRAPPC13, TRAPPC14, TRAPPC2, TRAPPC2B, TRAPPC2L, TRAPPC3, TRAPPC4,
TRAPPC6A, TRAPPC6B, TRAPPC9, TRAV8-2, TRDMT1, TREX1, TRGV7, TRIB1, TRIB2, TRIM11, TRIM11-AS1, TRIM16, TRIM23, TRIM25, TRIM26, TRIM27, TRIM28, TRIM3, TRIM33, TRIM37, TRIM41, TRIM46, TRIM47, TRIM52, TRIM65,
TRIM72, TRIM8, TRIOBP, TRIP12, TRIP13, TRIP4, TRIP6, TRIR, TRIT1, TRMT10B, TRMT10C, TRMT112, TRMT61B, TRMU, TRNAU1AP, TRNT1, TRPM7, TRPT1, TRPV2, TRUB2, TSACC, TSC1, TSC2, TSC22D1, TSFM,
TSG101, TSLIG1, TSLIG2, TSLIG3B, TSLIG3C, TSN, TSNARE1, TSNAX, TSNAX-DISC1, TSPAN10, TSPAN31, TSPAN4, TSR1, TSR3, TSSC4, TSSK6, TSTD1, TTC23, TTC28-AS1, TTC3, TTC33, TTC36-AS1, TTC41P, TTC7A, TTC8,
TTLL1, TTLL13, TTLL3, TTPAL, TTYH3, TUBA1B, TUBA1C, TUBA4A, TUBB, TUBB4B, TUBD1, TUBGCP3, TUBGCP4, TUBGCP5, TUBGCP6, TULP3, TUSC2, TUT1, TUT4, TWF2, TWNK, TXLNA, TXN2, TXNDC11, TXNDC15,
TXNDC17, TXNDC5, TXNL1, TXNL4A, TXNL4B, TXNRD1, TXNRD2, TYMS, TYW3, TYW5, TZMP1, U2AF1L4, U2AF2, U47924.1, UBA2, UBA52, UBAP2L, UBB, UBE2C, UBE2D2, UBE2D3, UBE2D4, UBE2FP3, UBE2G1, UBE2G2,
UBE2J1, UBE2M, UBE2N, UBE2Q2, UBE2R2, UBE2V1, UBE2V1P4, UBE2Z, UBE3A, UBE4A, UBE4B, UBIAD1, UBL4A, UBLCP1, UBQLN1, UBQLN1-AS1, UBQLN4, UBR4, UBR5, UBTD1, UBTF, UBXN11, UBXN2A, UBXN4, UBXN8,
UCK1, UCKL1, UFD1-AS1, UFL1, UFM1, UFSP1, UHMK1, UIMC1, ULK3, ULK4, UMAD1, UMPS, UNC119, UNC13D, UNC45A, UNC50, UNC5CL, UNC93B1, UNK, UNKL, UNKL-AS1, UPF1, UPF2, UPK2, UPP1,
UQCC2, UQCC4, UQCC5, UQCC6, UQCRB, UQCRC1, UQCRQ, URAHP, URB1, URGCP, URGCP-MRPS24, URM1, USE1, USF1, USF2, USP1, USP15, USP16, USP20, USP21, USP22, USP25, USP28, USP3, USP36,
USP4, USP40, USP42, USP43, USP48, USP53, USP54, USP8, USPL1, UTP23, UTP25, UTP4, UTP6, UVSSA, UXS1, UXT-AS1, VANGL1, VARS2, VASP, VCF2, VCL, VCPKMT, VDAC2, VDR, VEGFA,
VEZF1, VGF, VGLL4, VHL, VIRMA, VIRMA-DT, VLDLR-AS1, VMA21, VMP1, VPS11, VPS13D, VPS25, VPS26A, VPS26B, VPS26C, VPS28, VPS29, VPS36, VPS37B, VPS39, VPS45, VPS4B, VPS51, VPS52, VPS8,
VPS9D1, VPS9D1-AS1, VRTN, VSNL1, VTA1, VTI1A, VTRNA1-2, VWA1, VWA5B2, VWA7, VWC2L, WAC, WAPL, WAPL-DT, WARS1, WARS2, WARS2-AS1, WASF1, WASF2, WASH3P, WASHC2A, WASHC2C, WASHC2FP, WASHC4, WASHC5,
WASL, WASL-DT, WBP2, WBP4, WDCP, WDFY1, WDHD1, WDR1, WDR11, WDR11-DT, WDR13, WDR24, WDR25, WDR27, WDR33, WDR36, WDR37, WDR4, WDR41, WDR44, WDR45B, WDR46, WDR5, WDR54, WDR5B,
WDR5B-DT, WDR6, WDR62, WDR70, WDR73, WDR77, WDR81, WDR82, WDR83, WDR83OS, WDR89, WDR90, WDR93, WDSUB1, WDTC1, WEE2-AS1, WHR1, WIPF2, WNK1, WNK2, WNT2B, WRAP53, WRN, WTAP, WWOX,
WWP2, WWTR1, WWTR1-AS1, XBP1, XK, XKR4-AS1, XKR8, XKR9, XPA, XPC, XPNPEP3, XPO1, XPO4, XPO5, XPO6, XRCC2, XRCC3, XRCC4, XRCC5, XRCC6, XRN1, XRN2, XTBD1, XXYLT1, YAE1,
YAP1, YAP1-DT, YARS2, YBEY, YBX1, YBX3, YDJC, YEATS4, YIF1A, YIPF1, YIPF2, YIPF6, YIPF7, YJU2, YJU2B, YME1L1, YOD1, YPEL5, YRDC, YTHDC1, YTHDC2, YTHDF2, YWHAB, YWHAH, YWHAQ,
YWHAZ, YY1, Y_RNA, Z82243.1, Z82244.2, Z93241.1, Z93930.2, Z95114.4, ZACN, ZAR1L, ZBED1, ZBED3, ZBED3-AS1, ZBED4, ZBED8L, ZBTB1, ZBTB11, ZBTB14, ZBTB20, ZBTB21, ZBTB22, ZBTB25, ZBTB3, ZBTB32, ZBTB34,
ZBTB35, ZBTB37, ZBTB38, ZBTB39, ZBTB4, ZBTB44, ZBTB44-DT, ZBTB45, ZBTB48, ZBTB6, ZBTB8A, ZC2HC1A, ZC2HC1C, ZC3H10, ZC3H12A, ZC3H13, ZC3H14, ZC3H15, ZC3H18, ZC3H3, ZC3H4, ZC3H8, ZC3HC1, ZCCHC2, ZCCHC4,
ZCCHC9, ZCWPW2, ZDHHC12, ZDHHC13, ZDHHC14, ZDHHC16, ZDHHC17, ZDHHC21, ZDHHC4, ZDHHC6, ZDHHC7, ZDHHC8, ZEB1, ZEB1-AS1, ZFAND1, ZFAND2A, ZFAND2A-DT, ZFAT, ZFC3H1, ZFHX2, ZFP1, ZFP14, ZFP36, ZFP36L1, ZFP41,
ZFP62, ZFP64, ZFP91, ZFX, ZFY, ZFYVE28, ZGRF1, ZIC2, ZKSCAN1, ZKSCAN3, ZKSCAN4, ZMAT2, ZMAT3, ZMIZ1, ZMIZ1-AS1, ZMIZ2, ZMYM2, ZMYM4, ZMYM5, ZMYND10, ZMYND11, ZMYND8, ZNF106, ZNF12, ZNF133,
ZNF142, ZNF16, ZNF165, ZNF169, ZNF175, ZNF180, ZNF184, ZNF185, ZNF2, ZNF200, ZNF207, ZNF211, ZNF213, ZNF213-AS1, ZNF217, ZNF219, ZNF225, ZNF225-AS1, ZNF226, ZNF236, ZNF236-DT, ZNF24, ZNF251, ZNF252P, ZNF263,
ZNF276, ZNF280B, ZNF280C, ZNF281, ZNF282, ZNF292, ZNF295-AS1, ZNF3, ZNF302, ZNF317, ZNF318, ZNF324B, ZNF33B, ZNF34, ZNF341, ZNF35, ZNF362, ZNF367, ZNF37A, ZNF383, ZNF384, ZNF385C, ZNF395, ZNF398, ZNF407,
ZNF407-AS1, ZNF41, ZNF410, ZNF417, ZNF423, ZNF428, ZNF430, ZNF438, ZNF440, ZNF444, ZNF446, ZNF449, ZNF45, ZNF460, ZNF460-AS1, ZNF487, ZNF490, ZNF496, ZNF497, ZNF513, ZNF514, ZNF516, ZNF516-AS1, ZNF518A, ZNF524,
ZNF546, ZNF547, ZNF557, ZNF561, ZNF561-AS1, ZNF564, ZNF566, ZNF566-AS1, ZNF567, ZNF57, ZNF574, ZNF575, ZNF580, ZNF581, ZNF584, ZNF585B, ZNF587, ZNF587B, ZNF593, ZNF594, ZNF594-DT, ZNF598, ZNF607, ZNF616, ZNF621,
ZNF623, ZNF627, ZNF638, ZNF639, ZNF644, ZNF646, ZNF652-AS1, ZNF653, ZNF654, ZNF668, ZNF672, ZNF674, ZNF687, ZNF688, ZNF692, ZNF692-DT, ZNF696, ZNF70, ZNF704, ZNF706, ZNF721, ZNF74, ZNF740, ZNF747, ZNF747-DT,
ZNF749, ZNF75D, ZNF76, ZNF770, ZNF775, ZNF778, ZNF778-DT, ZNF780A, ZNF782, ZNF784, ZNF786, ZNF787, ZNF789, ZNF8, ZNF8-DT, ZNF8-ERVK3-1, ZNF800, ZNF805, ZNF83, ZNF830, ZNF837, ZNF862, ZNG1E, ZNHIT1, ZNHIT2,
ZNHIT3, ZNHIT6, ZNRF3, ZP3, ZSCAN25, ZSCAN29, ZSCAN9, ZSWIM1, ZSWIM4, ZSWIM8, ZWILCH, ZYG11B, ZYX, ZZEF1, ZZZ3
